PMC7930333-Table 1.XLSX-Exp 1-2 Up-Regulated genes-Unnamed 1
Homo sapiens, Enrichr library Rummagene signatures

Study: PMC7930333
Set type: gene sets mined from supplementary tables of open-access papers
Resource: https://rummagene.com/

Labelled up (39):
GASK1B IL6 CEBPD HMCN1 B3GALT2 CCN4 TXNIP RGCC PAPPA CH25H USP53 SPATA18 LOXL4 FIBIN COL8A1 LRRN4CL CYP1B1 SULF2 GLS TNFRSF11B PTX3 GDF15 RASSF2 IGDCC4 SUGCT
DKK2 IFIT1B IFIT1 MGARP RCAN2 AQP1 LMCD1 MKX ACKR3 TUFT1 HSPB3 COL11A1 F3 CEMIP
